# C2H2 zinc finger domain binding

Organism: Rattus norvegicus
Source: Gene Ontology annotations
Aspect: molecular function
Evidence codes: IEA electronic annotation; IPI physical interaction; ISO sequence orthology; ISS sequence or structural similarity

Binding to a C2H2-type zinc finger domain of a protein. The C2H2 zinc finger is the classical zinc finger domain, in which two conserved cysteines and histidines co-ordinate a zinc ion.

Genes annotated directly (3):
- Ebf1 (EBF transcription factor 1): enables, IPI with Zfp423 PMID:9774661
- Hmga2 (high mobility group AT-hook 2): enables, ISS; IEA; ISO
- Wt1 (WT1 transcription factor): enables, ISS; ISO

Genes annotated directly: enables, IEA; ISO (8):
Zxda, Zxdc, Mbd2, Ehmt1, Ehmt2, Gata1, Gata2, Zxdb

Genes annotated directly: enables, ISO (6):
- Lef1 (lymphoid enhancer binding factor 1)
- Pax2 (paired box 2)
- Srrm2 (serine/arginine repetitive matrix 2)
- Taf9 (TATA-box binding protein associated factor 9)
- Thap7 (THAP domain containing 7)
- U2af2 (U2 small nuclear RNA auxiliary factor 2)

Identifier: GO:0070742
Parent terms: is a protein domain specific binding
